Organism: Homo sapiens
Source: Orphanet rare diseases and associated genes

Associated genes (4):
- TP53 (tumor protein p53): disease-causing germline mutation(s), PMID:7706467
- NF1 (neurofibromin 1): disease-causing somatic mutation(s), PMID:34166060
- SLC67A1 (solute carrier family 67 member 1): candidate gene tested, (not yet assessed) PMID:9520460
- DICER1 (dicer 1, ribonuclease III): disease-causing somatic mutation(s), PMID:22180160

Disease: Embryonal rhabdomyosarcoma
Identifier: ORPHA:99757
Parent terms: is a Rhabdomyosarcoma
